microRNA set: lysine transport (GO:0015819)
Species: Mus musculus
Database: miEAA, GO Annotations indirect mature

microRNAs (14):
mmu-let-7b-5p, mmu-miR-122-5p, mmu-miR-149-5p, mmu-miR-24-3p, mmu-miR-26a-5p, mmu-miR-26b-5p, mmu-miR-296-5p, mmu-miR-30e-5p, mmu-miR-340-5p, mmu-miR-466d-5p, mmu-miR-466i-5p, mmu-miR-466k, mmu-miR-466l-5p, mmu-miR-5101
